Organism: Homo sapiens
Source: Harmonizome dataset DisGeNET Gene-Disease Associations
Set type: disease
Association: gene-disease associations curated from genetic association studies
Measurement: genetic association by data aggregation from genome-wide association and other genetic association studies

Genes (661):
CASR, ANGPT1, GATA4, BCAR1, REN, ABCA1, PFN1, GNLY, GSDMD, ATG7, S100A6, NUCB2, CEBPD, SMARCA4, TNF, ENHO, PECAM1, KLK2, TM7SF2, KLF2, PKM, PDIA6, MEFV, EPHB2, KCNJ11,
CORT, CAT, ADRA2A, ADRB3, MMP1, GJA1, ESR2, CCND1, MAPK1, CDK2AP2, HABP2, PIK3CG, CASP7, IL11, GC, PTK2B, ADRB2, NGB, SF3B6, TAC1, HFE, GCG, KCNH2, FAM107B, SUB1,
IGF2, ADRB1, GDE1, BCL2L11, SERPINA5, KLK7, FSD1, SOX6, PRDX2, HPSE, CYP11B2, NR4A3, POSTN, NFYB, ADRA2B, TLR10, PLG, CHI3L1, NES, NPPB, PTGER3, IL34, EHF, IL37, MAPKAPK2,
MAPK3, ITGAX, EREG, SOD1, ADM, CTSG, XYLT2, DNASE1, MYBL2, DSG3, CD27, F13A1, CDH2, CSRP1, GJA5, SIRT5, CD6, ACE2, ATXN1, OSM, IL1B, F3, ACSS2, ATN1, AGER,
LGALS3, SLC25A37, RCBTB1, VWF, FOXO3, FGF1, PER2, GSK3B, STAB1, NOX5, SLC9A1, BSG, MLC1, PPP1R1A, HMOX1, DPP4, CD59, RNASE2, ANPEP, ESR1, FGB, TWIST1, FGFBP2, PON1, BDNF,
RUNX3, CHRM3, CREG1, LAMTOR2, SOX7, CCL21, PNPLA2, HDAC9, GDF11, SH2D1A, MMP14, SLC22A6, F5, TTN, C4A, FXN, MSTN, EPO, ANXA5, CD70, TBX5, IGFBP1, VPS51, APOA5, ZNF174,
HLA-DRB1, ITGB1, ACE, PLAT, COX5A, TERT, F7, HDC, IL5, FCGR3A, PLA2G6, PIK3CA, GOT2, FCGR3B, CEBPE, USP9X, NRG1, CYBA, OXT, SLCO1C1, GSTM1, PCBD1, SERPINE1, CDKN2A, SART3,
ALMS1, HAMP, LCN2, MT-CO2, TLR9, FGF9, CTRL, APLN, P2RY12, RYR2, SPZ1, TGFBR1, ESM1, CXCL1, HK2, TRIB3, BMI1, CYP2C8, ITGB3, ITGAM, FSTL1, SULT1E1, SEC14L2, CD36, SLC6A2,
ZNF791, RNF207, CLEC3B, HECTD1, ZMYM2, MBL2, NDRG2, NKRF, TFPI, SLC6A4, VCAM1, VEGFA, PIEZO1, PTEN, UCP2, KCNA5, GABPA, MPRIP, MARCHF9, CXCL2, PRTN3, VAPA, AKAP12, HMGCR, MUC16,
CAV1, CD14, CRIP1, CALML3, GSTK1, IL17A, MTHFR, DHX40, KLK1, CYP2B6, GLI3, ACSL1, AHR, CELF1, SMN2, TSPAN31, AKT3, MIF, VANGL2, SIRT1, APOC3, CRH, APOE, MYDGF, DCTN4,
PPP6R3, HMGA1, HSPA4, EHMT1, KHDRBS1, QPCT, PPARGC1A, CMA1, SLC6A6, KDR, FCGR1A, APOBEC1, IL4, CXCL5, SLC35A1, CPT1B, LPL, MTOR, HSPA5, PRMT5, OR10A4, GORASP1, CAD, FAS, PLXNB2,
PTX3, CDKN1C, IL17D, PLA2G2A, ADO, TIMP2, CXCR4, RASSF1, PPAN-P2RY11, LGALS3BP, SERPINC1, TNFRSF12A, IL1A, CXCL16, PRKAA1, BMS1, CXCL12, HMGB1, RBP4, ABCB1, CXCR3, SMN1, BRINP3, GLP1R, MMP2,
MYD88, BBC3, WNT11, MPO, CHRNA5, VIP, STUB1, F10, GCFC2, ATP5F1B, MAPK14, CACNG4, MTNR1A, MBD2, ATP12A, SLC3A1, LTA, CCL4, GNB3, GP6, PGF, TLR4, MARCHF1, DIO1, P2RY11,
HSPD1, PPAN, HGF, SYT1, HIF1A, KLF4, TMTC3, SLC7A1, GSTT1, EFNA1, PPIA, ADIPOQ, CTNNB1, EGLN1, NANS, AVP, RPP14, MYL3, USE1, ACACA, LEP, SLC22A8, FLT1, KIF2A, BAK1,
UBAP1, DECR1, TNNI3, HSPA14, UBE3B, KLF13, MOCOS, CRP, TRPV2, CPOX, PDIK1L, IL33, TSPO, ICAM1, DCC, CSF3, EMD, IL10, PAMR1, SIRT2, PYGB, COL5A2, CCL22, AZIN2, FOXM1,
IL18, TBX21, KCNH1, TOMM20, HPSE2, MTHFD1, AGT, AGTR1, FETUB, CCL2, NDUFS7, NLRP3, CYP2J2, CHDH, ABCC9, S1PR2, DTL, GSTCD, PAEP, CX3CL1, HOOK2, GJA4, ATP4A, FMN1, CHRM2,
ABCC6, SERPINF1, ZGLP1, CCN2, TNFSF4, IL27, BAAT, SDC4, ACHE, CPB1, KL, C1QL1, GSR, TMSB4X, IRAK3, IFNLR1, CYP2D6, TH, GSTP1, PHLPP2, TUG1, TNFRSF10B, AKT1, RARRES2, GBP5,
NFE2L2, IL22, PCSK9, CAMKK1, CYBB, FSD1L, MMP3, NAA50, SERPINA3, PROC, MOK, STAT3, OGG1, SLC30A6, APOB, TXNIP, NOS3, SDC1, GAL3ST1, TAS2R13, AIMP2, IKZF5, BAX, HPGDS, TIMP1,
SDS, IGF1R, PIK3CD, IL7, PARP1, PTGS2, COL1A1, NCOA7, CACNG6, CREBZF, RNF19A, THBD, PRAP1, PROS1, CDK9, CLEC4E, CD40LG, LGALS1, CPT2, NGF, NOTCH3, LDLR, FPR1, PIK3CB, IL18BP,
F2, DIO2, PDPN, CASP9, IL6, ADAM17, FBN1, PLA2G7, TLR2, ITGA2, HTR2A, CTNND1, SLC2A4, TRAF3IP2, NPR1, WNK1, IL16, ALB, GOLGA6A, HP, TOMM40, C3, LIPG, POU2F3, CAMP,
S100A9, FASLG, PRSS23, CX3CR1, JAK2, FGF23, RETN, NUP62, CETP, FABP4, MSC, ATG13, JUN, GDF15, MB, CPNE3, SLCO6A1, RIPK3, GTF2H1, NR3C2, GADL1, OLR1, CCR5, CUX1, CYP2C9,
TP53, CRK, TNC, HSPA12B, CSF2, LRRK2, SCN5A, SOD2, GRAP2, NCAPG2, IFNG, DMD, ADM2, ALDH2, CST3, GAL, VTN, ITGA2B, TRPV1, PTPN12, ZC4H2, CASP1, HAVCR1, EDA, COL11A2,
MMP9, UTS2, PON2, BCL2, FABP3, CASZ1, SERPING1, MMP10, SOAT1, POC1A, GPT, TYR, COX8A, ATM, INSRR, NRDC, PLA2G1B, MMRN1, CCL5, PPARG, GPR19, ACCS, F8, PTK2, CXCL8,
ADIPOR1, F2R, GZMB, IGF1, ANXA3, ELAVL2, NPY, EDN1, CCR2, P4HB, EGR1, FASTK, ITGB2, FOXP3, CTLA4, HBA1, TIMM23, CYP19A1, GZMA, IFNGR2, GPR3, PIK3C2A, ARG1, TNFAIP6, CSE1L,
MAPK8, RELA, UBE2Z, PEAR1, POLDIP2, HLA-DOA, LPA, BTK, ILK, ITGAV, PLA2G15, GFOD1, PRKAB1, P2RX7, PLAU, KCNQ1, EMC10, KDM6A, TREM1, CD34, SLC8A1, APCS, PPM1L, CYP2C19, LAG3,
NCF1, BMP7, DGKA, SMCP, C4B, APOA1, DHCR24, SLC33A1, DDAH1, CCR7, SELENOP, ABO, TRPC5, PADI4, VLDLR, FGF21, CASP3, GP1BA, PRKAA2, DRAM1, MAP1LC3B, HLA-DQA1, TLR1, PAPPA, VIM,
TGFB1, AQP4, SPRTN, AHSA1, SQSTM1, FANCF, MYH6, SELP, GATA3, MAS1, DAB2

Set: Acute Myocardial Infarction
Link: https://www.disgenet.org/browser/0/1/0/C0155626
